Organism: Homo sapiens
Source: Harmonizome dataset Klijn et al., Nat. Biotechnol., 2015 Cell Line Gene Expression Profiles
Set type: cell line
Association: gene-cell line associations by differential expression of gene across cell lines
Measurement: gene expression by RNA-seq

High expression (921):
VASH1, PTPRG-AS1, RHEB, RAB11B-AS1, MIR658, COL11A2, MROH8, TBC1D2B, ZHX2, LRCH3, ANKS1B, LOC100507547, MIR632, PTPRG, MIR3652, STAT5B, CHADL, DIRAS1, FLJ13224, PRKAR1A, PAM, ARHGEF10L, C3orf52, FARP2, LDHB,
HSP90B1, HYLS1, TAB1, TTL, CNP, GAK, PDIA4, MYDGF, SCARF2, RPS2, NDEL1, AK8, ANKRD54, MTMR9LP, GNAL, STXBP5-AS1, CRYBG1, POP1, THAP7-AS1, MIR4442, SRGAP3, AGAP1, B3GNT7, TMPO-AS1, TNK2-AS1,
LOC100287944, HNRNPD, FAR2, YEATS2, MIEF1, FUS, LOC100129148, NR4A1, LMTK1, IPO8, ADAT3, SNORD83A, LOC100506606, GRK5, TNRC6C, BRMS1L, PDCL3, LMCD1, ASAH1, MMP15, RNF144A, DYNC1I2, CUL4A, RCC1L, POLR2F,
C1orf198, AEBP2, STXBP5, UTP20, SEPTIN9, SRSF4, MPPE1, EGFL8, DHX36, LOC732360, IRS2, RPS6KC1, SLC7A5P2, TDG, PPT2-EGFL8, CDK18, PTPDC1, XXYLT1, TCEAL8, C2orf72, TMEM177, THAP7, MIR3610, ITGA9, PLEKHA5,
SNORD139, EXOSC4, FGFRL1, SH3PXD2B, TBL1X, HNRNPA1, GDF11, ZNF74, KLHL22, TSGA13, NAV2, RFLNB, EFNA2, MORF4L2, SNORD12C, ABHD17A, UBTD2, CADM4, SNORD43, NACAD, RBM12, SLC2A13, PDIA6, DGCR6L, FAM43A,
TMED4, MIR1281, BCYRN1, AGAP3, SNORD83B, GPR62, H4C5, SAFB, CREM, PCBP4, NUP210L, MIR1292, CLN8, KIAA0319L, PITPNB, GOLIM4, SEMA4C, CIB2, CHST6, LZTR1, DCTN1-AS1, PDXP, RSRC1, UBXN2A, ZC2HC1A,
MT-TS2, COL18A1, PLOD3, MT-TL2, MPZ, SGSM3, PARP8, PLPP2, CRKL, FAM20A, RFTN2, SORBS1, MLLT1, C8orf82, SMARCA5-AS1, COL9A3, ACSL1, ILKAP, PDE6D, GTPBP1, CD55, TNFRSF19, STK25, ARAP1-AS2, MED15,
TNKS, CSNK1E, TTC16, HNRNPM, EMC2, SCARB1, AGPAT1, SRRT, MIR639, IFT54, KIF28P, PLCL2, SUN2, CNPY2, SRSF3, MPND, RN7SL1, LMBRD1, ASAH2B, GTF2I, FXR1, RAB11B, LOC646471, GCAT, CARNS1,
CDK11A, GAL3ST4, LZTS2, ZNF611, HSPE1-MOB4, CD320, MIB2, BIN3, SGK1, HTRA2, CEP104, HMGN2, RNF130, CCDC181, PI4KA, PTGS1, HSPE1, RAE1, SHOX2, SZRD1, RHBDD2, TOMM22, NOSTRIN, TMTC2, GXYLT1,
ERBB3, EVI5, RPRD1A, UBE2S, CADPS2, YWHAZ, ACRV1, SMO, NEDD4L, RAB11FIP3, ABLIM1, HIRIP3, PLCG1, MANF, FOS, PLXNB3, NUDT3, SLC1A1, TIGD5, BOP1, PPT2, NOL12, CDK11B, CUX1, NCKAP5L,
LINC00641, CSGALNACT1, ANK3, EGR1, AASS, SNAP29, DNAJB11, C9orf72, LOC100287049, ABCA2, LSM7, TP53I13, CNST, LOC100127974, QDPR, JOSD1, PMP22, ETNK1, LINC01128, ZNF706, IGF2BP2, TMPRSS5, POLR3B, ZNF322, LOC100130027,
SCARNA2, MUM1, RECQL, CBY1, MSI1, CLCN2, CNOT9, MAST4, ZNF771, SLC7A2, DTD2, EXOSC10, BEX3, RBM14, GGA1, ATP1B3, NUAK1, MCAM, MED16, HDAC4, DCUN1D3, APC2, GPC2, ZNF713, ZCCHC17,
ARNT2, CCDC167, CHST12, ARL2-SNX15, SPON2, RN7SK, MERTK, SLC9A3, ARAP1, GTF2H2C, KIAA1549, HSP90AB1, ERFE, VANGL2, ULBP3, MTBP, RPS19BP1, SNORD37, TCF7L1, C22orf23, BRSK2, CRYBG3, PIN1, GPSM1, SLC25A10,
DENND2B, PRKCSH, PUS1, PICK1, FMR1-AS1, NICOL1, SEMA6B, ZBTB38, MIR573, SFSWAP, RP9P, MTX1, SERPINI1, NAGPA-AS1, TMUB1, SEMA4F, PDIA5, PCTP, TYMSOS, AGK, NPHP3-AS1, TMEM132A, MEN1, SYNGR1, SNORD74,
PCDHB9, EIF4E2, SLC22A23, FGFBP3, PIMREG, ZDHHC11B, TCHP, HYOU1, B3GNT1, SLC35B2, OGFOD3, NPIPB11, CHAF1B, MDC1, ATAT1, MIR4741, FZD3, TCEAL9, PLOD1, SNRPG, SNORD20, HSP90B3P, RANBP1, OPHN1, FAM171A2,
ITPKB, KDELR3, GSTM2, ENKUR, ENY2, CMAS, GOLT1B, KIF13B, SCCPDH, TMEM117, HNRNPA2B1, GLCE, RASSF8, SIRT2, JMJD6, IMPA2, P3H4, SPTSSA, ARID5A, DLG5-AS1, CCDC12, ZNF653, SNORD76, HYAL2, PON2,
FKBP9, SMARCD1, THAP9, KIF3C, ARHGEF4, C12orf43, FAM168B, PLOD2, FBXL19, FOXC1, H4C3, NLGN2, EMC1, AS3MT, APOBEC3B, B4GALNT4, TAF15, ETFB, CA14, SNORD42B, MGAT3, SMARCA4, TENT5A, LOC730183, PLAT,
DUSP2, NDUFV2, RBAK-RBAKDN, MON1A, UBAP2L, CBARP, LMNB1, LOC654841, SCRIB, GIT1, TUBB4A, TCAF1, CEP131, MYRF, NDUFB10, ABHD17B, STIP1, PREX1, CHAF1A, TTC13, TNIK, SSR2, PRR7-AS1, CARD10, HES6,
UNC13B, TMEM232, SLIRP-OT1, ZC3H3, H2AC12, MICALL1, OTUD7B, PLB1, SSR1, SSU72, PHF13, JAM3, ACIN1, MN1, GNG7, PTMA, LOC643387, SAP130, DCTN1, MIDN, SINHCAF, ZNF362, CDK2AP1, DNAL4, LOC731605,
MIR616, GGT7, LRRC34, PVT1, BORCS7-ASMT, RASL10B, C20orf144, ACTL6A, LOC400927, ZNF786, FAM87B, LOC100506713, ENTPD6, SLC9B1, EFNB3, SH3BP1, USP13, RN7SL2, ZBED3, HNRNPU, SRGAP2B, SARNP, ARL6IP6, AEBP1, SHISA4,
CKS1B, E2F6, NOMO3, ABCC5, RCC2, ARL2, LRP12, PSMC3IP, TMEM184B, ACLY, RPL23AP53, NDUFA11, C1QL4, RNPS1, YTHDF2, CELSR2, STAT5A, SNORD75, RBM14-RBM4, FLOT2, LINC00342, TRA2B, FGFR1OP2, MEIS1, CTH,
EXTL3, MEX3A, CEP170, GPATCH3, PLEKHB1, MGST1, URI1, TATDN3, ZNF517, NSRP1, ZFAND5, ZMYM3, RAPGEF2, MELTF, UNK, CHD8, NCSTN, GLYR1, MARCKSL1, SFT2D2, AXIN1, HSF1, MT-TH, ATP6V1C2, FAM89A,
POLRMT, LOC100294033, LUC7L, FOXK1, PTRH1, BAZ1B, SPINDOC, H2AZ1, ZNF519, MZT2A, SDF2L1, MT-TG, TEAD2, BACE2, DEPTOR, DDHD2, VKORC1, RPPH1, TRPV2, FGFR4, PRRC2C, LGALS1, MTRF1L, PDIA3, LOXL3,
TMEM217, SH3BGR, AP3D1, BYSL, ITPR2, CALR, SFPQ, TBCD, PMF1-BGLAP, PPP4C, SEC14L2, TTC5, SPHK1, SNHG33, DCHS1, DYNC2I1, KLF16, DOCK1, TMED1, MIR423, ZNF704, DMAP1, ZNF853, PAOX, PHF14,
PYGB, CEP128, B3GAT3, KRI1, ATP9B, LOC100505564, PCDHB10, ZKSCAN1, PNPLA3, RANGAP1, RPL6, B3GALT6, TMEM185A, GCSAM, ZBTB12, MEX3D, FOXO3B, EIF3L, PAPSS1, HDLBP, DNAJC14, RBAKDN, IGFALS, P3H1, MANBAL,
DRC12, TBC1D31, ANGEL2, RNF8, NME4, FKBP2, LOC100129518, CBX8, PARD3B, LRP4-AS1, GTF3C1, SCARA3, ADCK5, ME2, SLC6A16, SRP14, CLIP2, MPLKIP, RIDA, DIS3L2, GPATCH2, AMOT, HNRNPL, RNA28S5, MARCHF2,
METTL13, E2F3, FAM222A, ZNF286B, PLEKHA4, IMPA1, POLE, PALM, H1-4, MELTF-AS1, USP21, MPZL1, LCTL, UBN1, MMP14, PTPRS, RHPN1-AS1, LIMS2, ITM2C, DHX57, FKBP7, LOC100506544, SART3, RNASEH1, ZNF732,
LSM12, OPN1SW, CACYBP, CPPED1, SDC3, NCOA6, TJAP1, CIRBP, BANP, SNORD25, TUBB2B, CFAP126, CIT, RAC3, NPHP4, MFF, MAGI1, NAB2, GLUL, SBK1, ZNF747, ZNRF2P1, TMEFF1, ZNF414, INCENP,
RFX7, ISCA1, RAD21-AS1, MOGS, MRPL28, ZNF84, UBC, COPA, ACSL3, TBC1D16, HMBOX1, ARHGAP18, MIR3655, CHST14, NREP, ANKRD36BP1, SNORD1A, ATF4, UBL5, MAP3K11, ZBTB10, MYLK3, INPP4A, MARVELD1, RPL10,
LRRC74BNL, IL17D, ANKRD39, NNT-AS1, ITGA7, SV2A, DNAJC19, MIR3911, CHMP6, SAFB2, CCT6A, NASP, KREMEN1, SRSF10, FLJ22184, HDAC2, HR, NUCKS1, CBX2, ARAP3, PPFIBP1, TPGS1, PUM3, ANKRD36C, PLEKHG1,
ZFP64, SGTA, HPS4, CHD4, RMRP, FGFR3, JPH4, PSMD4, SLC25A29, ZNF775, GMCL1, CAPRIN2, EXO1, PCYOX1L, GAMT, FRMD4A, APOBEC3D, PAQR6, MEGF8, MIR1182, ASAP1, SCARNA17, MTFR1, HOOK3, LMNB2,
FAM184A, SLC9A3-OT1, GTF2H2, WLS, CENPW, ZNF205-AS1, SMARCE1, SRRD, KANK1, MIR4321, C1orf35, TNRC6A, SNORD55, PSRC1, NHLH1, GGH, CCDC91, PPP3CC, LRP4, ZNF252P-AS1, BICD1, NFYA, ZNF623, SNORD15B, ZNF670-ZNF695,
RPL18A, H2BC7, LIX1L, AGFG1, DYNLRB1, TYMS, GIGYF2, NTAQ1, HIP1, LIG3, ADAMTS7, HNRNPH1, NES, VPS72, SNRPE, AMHR2, DNM3, ZNF496, CCDC142, MMP11, CDC26, FBXO16, CSRNP1, RPN2, PRDM10-DT,
FITM2, KCTD13, MAP3K6, ARHGEF10, PACC1, KHDRBS3, MIR3917, LOC100506472, ZNF281, GTF2H2C_2, ZCCHC24, MT-ATP8, DBN1, PBK, SRI, LINC01588, TNFRSF1B, C8orf33, MIR600, ABLIM2, ERGIC2, PTGFRN, PLD1, DGKQ, SRGAP2,
NCDN, ZNF7, SPNS1, RNFT2, STXBP1, PHF20L1, ZSWIM9, PLEKHA3, UPF3B, S100A1, CPLX1, MTDH, DDOST, NUCLEOLIN, ARPC1B, BTN2A3P, GPR155, PMF1, CPSF4, MYH10, SLC52A2, MAP2K7, ZNF207, ASH2L, CTPS1,
FAAP20, ZFR2, IFI35, PARP1, LINC00673, NYAP1, DOHH, POM121, MTHFD1L, MCF2L, TBX19, TPPP, LOC283887, LDLRAD3, NSMCE2, NLRP1, APAF1, ETV5, CD99L2, ANKS1A, LAMTOR5, SLC29A4, TOR2A, CAPS, MBD3,
DEAF1, RP9, MEIS3, LOC100134368, MIA-RAB4B, NT5DC2, FBXO11, MIR937, ZNF812P, ANO8, CSPG4, RTF1, GAS2L3, DRC2, HMG20B, SEC62, HSPA12A, TPT1-AS1, SNORA75, HMGXB4, ADAM22

Low expression (664):
BOLA2, DCAF4, EEF1AKMT1, WDR81, TTLL13, FBXO4, TTC27, FAM53A, TPD52L2, PEX39, RHBDD1, PRSS54, KIF9-AS1, YTHDF1, CRPPA, DGKE, SETD6, SNORA24, ASPRV1, PDK2, ZNF280D, RRAGA, FBXO34, CCDC90B, COQ6,
FAM86FP, ZC3HAV1L, CFAP263, PFKFB2, VAPB, C1orf74, RAB22A, CFLAR, ACOT13, GCLC, SCARNA13, IQCH, LOC440028, TRAF3IP3, CUTALP, SMAD3, APH1B, CFAP70, SLC9A7, RAB11A, PPP1R36, LOC100506314, GID8, SNAPC5, SIGIRR,
TP53INP1, JMJD8, AKAP3, GABPB2, ABHD16B, AACS, AAGAB, CFLAR-AS1, N4BP2L1, RAD1, HIVEP1, ANKRD49, DHRS2, CLK1, ZPR1, LOC100132731, PRPF6, DNAJC5, BIRC2, ZBED5-AS1, UBB, MEGF11, SNORD103A, SPTLC1, SERPINH1,
CD47, ARMH1, DPP7, GAS6, PUM1, CCDC191, NFKBIA, TMPRSS6, KRT10-AS1, LINC01061, MAN2B2, ERVK3-1, PDCD6, LINC00539, GPNMB, TMEM86A, SNORD103B, GPI, ANKRD42, PDCD5, LASP1NB, TMEM266, STAMBPL1, FREY1, CDH23,
CLTB, ACAD9, PRAG1, TVP23A, SHROOM3, TMSB4X, ACOT8, VMO1, CCDC73, COQ4, DNAJC1, AMPD3, NAAA, ACOT11, THBS2, RMP64, TMEM42, OSBPL9, SERTAD3, EGLN3, NPEPL1, RICTOR, NADK2, SQOR, CDK20,
SLC30A6, PIH1D2, ERCC6, TMEM185B, ZC2HC1C, TASOR2, SNX10, NLRC5, SLC29A3, ADAMTS13, KBTBD7, HHEX, BTBD10, THAP6, REXO2, YWHAB, ERICH6, HPX, TMEM267, SLMO2-ATP5E, ETV7, CDIN1, CENPV, LOC100272217, MAPK8,
LYG2, LACTB2, C9orf43, MRPL1, HPD, MLLT10, EIF3D, NOXRED1, SNPH, SMIM19, DUSP11, NHLRC3, R3HCC1L, EPHA4, NCOA4, SNORD99, MMRN2, PSMF1, ALDH3B2, MRPS30, TMEM126B, GPCPD1, ALS2CL, LOC100653137, PLA2G4C,
SLC26A5, TMEM9B, GREP1, FLJ37201, PPP3CA-DT, MANSC1, FAM86DP, TMT1A, MVP, STK4-DT, LYPLA1, LOC286190, LOC100133331, PICALM, ZNF296, WDR33, ZSWIM1, PSMA6, RAB42, SNX5, LOC100507487, PTENP1, FAS, OSCAR, FOXP1,
ATP6V1A, SUSD6, DCLRE1C, ATP5F1E, OXCT1, CREBRF, LENG9, MRPS6, FAM151A, ABHD14B, ZNF181, EXOC3, RPLP0P2, SLC23A3, SURF1, TMEM216, ATL3, ZFAND4, PREPL, CYP1A1, LOC100505771, ATP6V0D1, MIR564, TMEM138, DHRS12,
NET1, SYS1, ARRDC3, CHURC1, TMEM161B, USP25, CPEB4, CASP8, USP15, EXOC1, LONRF3, FAM204A, GDF15, TPT1, MTG2, POLR1HASP, SYT15, SNORD14A, CFAP68, UPK3BL1, KANSL1L, CAB39, COMMD3, NAPSA, NSUN6,
ITGA3, IFT57, CEP295, TBC1D23, ZBTB1, ESD, LINC03124, POTEKP, PLAAT4, NUDT13, STC2, MEGF6, CDC16, PPP2R1A, MAP3K8, ZNF587, LINC00999, ACE, CSNK2B, TTC39A, BRCA2, LRRC37A6P, FUT4, ACBD5, AKAP11,
TRAPPC6B, ZNF264, EIF3K, TXK, SEPTIN11, PLEKHA6, RPS21, ABCC11, HAUS2, RPL27A, ZDHHC20, ACKR2, TNNC1, KRR1, JADE2, ZMYND15, ODAD1, THUMPD3-AS1, PRELID3B, RPA2, ARFRP1, MAP3K14, FEM1C, PSMD5, LINC02901,
SELENOH, SERPINE1, SLC2A11, SLC41A3, BOLA1, GLIPR1, PEX11G, SEMA4D, NINL, LMO4, VEPH1, PPIP5K1, MICAL2, INHBE, MYLK-AS1, KLHL35, ENDOV, ABI1, ALDOA, PAQR7, FAM110A, COMMD6, COMMD3-BMI1, PBDC1, UBE2E3,
NECAP1, SETD4, CAMK2B, LETMD1, ABCG2, NME3, WFDC21P, SLC49A3, TFR2, GDF9, VPS35L, HRH1, EPHB2, SP140, NT5C2, COPS7A, SYNE4, CHST15, SPICE1, NAA20, MRPL15, FAM13B, NKAPD1, CRYBG2, DLX4,
MGME1, UCHL3, TBX10, SCP2, EMC10, PTPN4, SIK3, PIPOX, LOC100288778, NRG4, MTMR2, NEXN-AS1, C22orf15, LOC100507217, B3GALT4, PPP6R1, FTL, GPX1, HIKESHI, ASB13, TMEM51-AS1, CMTR2, PTPN3, KLHL28, DNAH1,
CCNY, IQCC, NDUFB1, CALCOCO2, ZNF581, TMEM123, PFKFB1, MED7, RACK1, LOC100507599, MXD3, KLF10, LNPEP, FAM217B, LOC100131347, ALMS1P1, BOC, KPNA1, OAS2, BTF3, KLHL13, RBM7, GGACT, SEC22A, GP6,
FAM81A, FAM167A, RPL26, KRT10, TNFRSF10A-DT, RBBP9, NCF2, USP43, MTPAP, SLC35E1, RAD51C, HSPA14, FBXL13, CEP89, TOMM20L, HAUS4, CHORDC1, MIA2, SLC3A1, SCFD1, SNORA25, SYT12, ITPRIPL2, RAB37, ZNF846,
TTC7A, PSMA7, COX20, OSBPL2, ELF1, PFKP, CEP57, ATP1A3, OPLAH, POLR2J3, FAM162A, KIF9, SPG21, ZBTB43, LOC554249, ICAM1, LINC00174, SERINC5, TRIM25, ZNF416, UBAP1, RNF6, DGKZ, MINDY3, EPN1,
ADPRS, PRR5-ARHGAP8, FBXO3, HNRNPU, IQCH-AS1, NAA50, CREBZF, ZNF417, MCTS1, LEPROT, PITRM1-AS1, FAM161B, ANKRD28, AASDHPPT, RPS27L, ADK, ETS2, ZXDA, TSC22D1, TPI1, PPP3CA, SHLD1, KLHL31, TRIM8, CEBPG,
GFM2, ATP23, SLC30A1, RSPH1, FMO5, CAPNS1, FEM1B, ADGRG2, NSF, CYB561, UBE2Z, MYL5, TMEM238, DYRK1B, MGARP, C2orf69, NPR1, PRR29, ZNF547, NRARP, CASZ1, FDX1, LOC286367, DHRS1, TM9SF2,
WDR37, NFAT5, STK17A, MALINC1, TEC, GJA9-MYCBP, DOC2A, SPATA9, ZNF248, S100A5, RALB, SCAMP1-AS1, ZW10, UBE2E1, ZNF33A, MMP24, XPNPEP1, BBS12, IPMK, SAP30L, RPP38, N4BP1, IER5L, TMF1, ARFGEF3,
TOMM34, ST7, ZNF524, DNAH5, VAMP8, CALCOCO1, FCHSD2, FAM120AOS, TASP1, JAK1, MYCBP, PML, PYCARD, UBE2A, HDHD3, RPS5, EBPL, KPNA3, MIR4315-2, LURAP1L, ATP6V1D, PTAFR, ARFGAP1, SNORA1, RNF145,
SNHG8, TIGD1, CHIC1, FTSJ1, SKP1P2, ZSWIM3, SLA2, DAPK1, DCAF5, RHOBTB3, MEIG1, SLC16A3, TSPAN7, C1QTNF3-AMACR, TIMM23, DNASE1, SEPHS2, CDCP2, PLTP, GATM, NEK7, UNC5B, FBXW2, AP4S1, ZNF776,
PTPRE, NUDT15, ZNF33B, SERHL2, ARHGAP1, SUB1, YBX3, ZDHHC4, SERTAD2, ADAT1, LINC00630, AP1G1, ZNF805, MAP3K5, LOC100506114, ANKRD19P, RBM23, NKX3-1, PPIE, DNAJC6, CCNB3, RAET1G, NFYC, AP5M1, KASH5,
ATF1, CCDC6, SOX9, FANK1, LYRM9, CBY3, MIR4750, ENO4, LCA5L, MAPK14, SLC25A16, HERC6, MRPL36, PPCS, YTHDC2, ZNF814, CCDC186, SAXO4, LOC100506499, ZNF551, ARG2, PCMTD1, SRSF8, SS18L1, GOLPH3,
GUCY2C, SAR1B, DDTL, MRPL45, UMPS, NSD1, BIVM-ERCC5, SPATA7, DNTTIP1, BORA, ZFAND2A, DENND6B, SPON1, MYCBP2, POLE2, DDB2, NHS, BHLHE41, CTHRC1, ZNF446, ZNF780A, GMEB2, ACTR10, LPXN, DDX49,
SNORA32, GTF2H1, LINS1, TTC8, BHLHE40, NIPSNAP3A, PIGT, DDT, CPT1C, CAMK2D, RIGI, KDM2A, RAB14, ZNF324

Gene set: CHL-1
